# BL4189 (USP19)

Organism: Homo sapiens
Source: Harmonizome dataset NURSA Protein Complexes
Set type: protein complex
Association: protein-protein complex associations by identification of protein in complex recovered using IP-MS
Measurement: protein complex by immuno-precipitation followed by mass spectrometry

Genes (109):
MTA1, GATAD2B, DLAT, LMNA, HECTD3, HSPA8, IRAK2, SERTAD2, TUBB, HTR3B, TUBB2A, HDAC2, SLC24A1, RUVBL2, NUCLEOLIN, HNRNPK, MAD1L1, EXOSC6, SYNE1, HRNR, NDUFAF5, HMMR, EEF1A2, POLR2E, RPL19,
PGAM5, RPL7, USP19, CSNK1A1L, MTA2, RPL10, RPS4Y1, SLC46A3, EEF1D, HP1BP3, PDHX, NAP1L4, RPS3A, BRMS1, SIN3A, EXOSC9, ZNF639, EEF1A1, DDX17, MATR3, MKNK1, H1-2, RPL13, RPLP0, RPL8,
H1-6, NAT10, GTPBP1, HSPA5, MBD2, MYH9, PWWP2B, HNRNPU, RPL18, HSPA6, RPS8, NOLC1, TUBA3E, RBBP7, FHL3, RPL29, ACTG2, RPS3, UBQLN4, RPS6, IWS1, HSPA1B, CHD5, UBA52, CRMP1,
RPL11, DCD, EXOSC4, CDC5L, GOLGB1, HSP90AB1, EIF4A2, RPL7A, CBLC, HSPA2, PRMT7, TUBB6, ASB16-AS1, DBT, ACTG1, RBBP4, MTREX, TUBB4B, HDAC1, TOP2A, RPL9, CIZ1, GATAD2A, VIM, ZBTB2,
EIF2S1, SACK1D, MTA3, LAMA3, SMARCE1, PCMT1, DNAJB12, SAP130, DDX21
